distal arthrogryposis type 5
Mus musculus, Alliance of Genome Resources disease annotations

A distal arthrogryposis characterized by distal arthrogryposis with ocular abnormalities that has material basis in heterozygous gain of function mutation in the PIEZO2 gene on chromosome 18p11.22-p11.21.

Identifier: DOID:0111608
Synonyms: arthrogryposis-oculomotor limitation-electroretinal anomalies syndrome; arthrogryposis with oculomotor limitation and electroretinal abnormalities; DA5; DAIIB; distal arthrogryposis type IIb; distal arthrogryposis with ophthalmoplegia
Parent terms: is a distal arthrogryposis; is a autosomal dominant disease; is a ophthalmoplegia; is a retinal disease
Evidence codes: IEA electronic annotation

Associated genes (2):
- Piezo1 (piezo-type mechanosensitive ion channel component 1): implicated via orthology, IEA based on pezo-1 (Cel)
- Piezo2 (piezo-type mechanosensitive ion channel component 2): implicated via orthology, IEA based on PIEZO2 (Hsa), pezo-1 (Cel)
